Organism: Mus musculus
Source: CellMarker 2.0
Tissue: Spleen
Condition: normal

Marker genes (4):
- Cxcr5 (C-X-C motif chemokine receptor 5): experiment (PMID 33891860)
- Id3 (inhibitor of DNA binding 3): experiment (PMID 33891860)
- Slamf6 (SLAM family member 6): experiment (PMID 33891860)
- Tcf7 (transcription factor 7, T cell specific): experiment (PMID 33891860)

Cell type: Progenitor cell, Spleen
Cell Ontology: CL:0011026
Papers: A unified atlas of CD8 T cell dysfunctional states in cancer and infection. Molecular cell 2021 (PMID 33891860)
